basal ganglia calcification
Caenorhabditis elegans, Alliance of Genome Resources disease annotations

A basal ganglia disease characterized by the presence of abnormal calcium deposits of unknown cause in the brain; has symptom dementia, psychosis, mood swings and loss of acquired motor skills.

Identifier: DOID:0060230
Synonyms: Fahr disease
Parent terms: is a calcinosis; is a basal ganglia disease
Child terms with annotated genes: Aicardi-Goutieres syndrome (7)
Evidence codes: IEA electronic annotation

Associated genes (10):
- F59F5.3 (Protein kinase domain-containing protein): implicated via orthology, IEA based on PDGFRB (Hsa), Pdgfrb (Mmu)
- pitr-1 (Phosphate transporter): implicated via orthology, IEA based on SLC20A2 (Hsa), Slc20a2 (Mmu)
- pitr-2 (Phosphate transporter): implicated via orthology, IEA based on SLC20A2 (Hsa), Slc20a2 (Mmu)
- pitr-3 (Phosphate transporter): implicated via orthology, IEA based on SLC20A2 (Hsa), Slc20a2 (Mmu)
- pitr-4 (Phosphate transporter): implicated via orthology, IEA based on SLC20A2 (Hsa), Slc20a2 (Mmu)
- pitr-5 (Phosphate transporter): implicated via orthology, IEA based on SLC20A2 (Hsa), Slc20a2 (Mmu)
- pitr-6 (Phosphate transporter): implicated via orthology, IEA based on SLC20A2 (Hsa), Slc20a2 (Mmu)
- pvf-1 (Platelet-derived growth factor (PDGF) family profile domain-containing protein): implicated via orthology, IEA based on PDGFB (Hsa)
- Y39A1A.22 (Xenotropic and polytropic retrovirus receptor 1 homolog): implicated via orthology, IEA based on XPR1 (Hsa)
- Y46E12BL.2 (Ribosomal RNA-processing protein 12-like conserved domain-containing protein): implicated via orthology, IEA based on RRP12 (Hsa)

Further genes annotated to more specific terms (7):
- adr-2 (Double-stranded RNA-specific adenosine deaminase adr-2)
- sahd-1 (Deoxynucleoside triphosphate triphosphohydrolase sahd-1)
- rnh-2 (Ribonuclease H2 subunit A)
- F21D5.6 (Ribonuclease H2 subunit B wHTH domain-containing protein)
- drh-1 (Helicase ATP-binding domain-containing protein;RNA helicase)
- C49H3.4 (Sm domain-containing protein)
- W02F12.4 (Exonuclease domain-containing protein)
